congenital bile acid synthesis defect 5
Xenopus tropicalis, Alliance of Genome Resources disease annotations

A congenital bile acid synthesis defect characterized by hepatomegaly, liver fibrosis and failure, splenomegaly, and elevated plasma levels of bile acid intermediates that has material basis in homozygous mutation in the ABCD3 gene on chromosome 1p21.

Identifier: DOID:0111066
Synonyms: ABCD3-RELATED CONDITION; CBAS5
Parent terms: is a congenital bile acid synthesis defect
Evidence codes: IEA electronic annotation

Associated genes (1):
- abcd3 (ATP binding cassette subfamily D member 3): implicated via orthology, IEA based on ABCD3 (Hsa), Abcd3 (Mmu)
